SIX2 (SIX homeobox 2)
Homo sapiens, ChIP-Atlas target genes

Method: ChIP-seq peaks within 1 kb of the transcription start site, averaged over public experiments; at most 1,000 genes are listed

Genes ranked by mean peak score (1000):
SIX2 SMIM5 FBXW7 COQ5 ANK3 SIX4 PDE4DIP YTHDF2 ETV4 IFITM3 DEF6 SLC39A3 BLOC1S5 ZMIZ1 PRKAR1A ACVR1 STUM PTCD1 CPSF4 C4orf51 LMAN1 ZNF331 IFITM2 C11orf52 ZNF736
TMEM9 IFIT3 ZCCHC3 JMJD1C TTYH2 FAM13A PMEPA1 MTRNR2L2 ETV6 SPATA13 BRD2 GPR146 SERPINB1 GCNT1 AFAP1 CHRM5 SEMA3B GLI3 PPP4R3B PCBP3 MEOX1 AZIN1 ELF3 RP1L1 TNNT2
LRRN4 SGPL1 COL13A1 ZNF407 ITGA8 HLA-E MC4R WRAP53 TP53 PKD1L2 TGIF1 MPC2 DCAF6 NKAIN3 PRKAG2 CNKSR3 SMURF2 SLC49A4 HSPBAP1 METTL2A ARL14 C1QTNF7 TBC1D5 NFE2 RBMS1
PPP2R1A FYB1 MTRNR2L8 RAB27B TBC1D22A TFDP2 MSH5 SULT1C2 TGFB3 GNAL TIMM9 KIAA0586 EPC1 SPOCK2 TPT1 DNAJB4 DDX4 FANCG PFN2 UST IGFL4 IFI44L S100A13 S100A1 ZNF594
GSE1 CHRNA1 PTPN1 ARID5B HTR3A SEMA6D NCOA7 DUSP6 POGLUT2 BIVM FAM151B SINHCAF SEMA3C MAD2L1BP GTPBP2 PLXNB1 RAD23B PRXL2A ARMC1 NUAK1 AKR1B10 RGMB SLC39A1 CREB3L4 FRAS1
CDKAL1 ANTXR1 ARHGAP24 SEPTIN9 KRT35 FNTB EIF2S1 ATP6V1D ZNF655 PSKH1 RTKN2 NRP2 CORO2A GPR141 RAB34 CCDC8 UHRF1 DUSP10 FRRS1 RNF125 ADAMTSL1 SREBF1 SMPDL3A ELK4 TNFSF15
ADIPOR1 DNAJC2 SIX1 RAB6A ARSG TAF11 SMARCD2 RANBP2 OXGR1 DNM2 POGLUT3 TBXAS1 RND3 HINFP RND2 PRKG1 ALG10 UGT3A1 NAV2 KLK8 SPRY1 FAAP24 CEP89 NDST1 MADD
NAGA LHFPL1 ALG10B MGST2 BDNF ATL2 NT5C2 ETV1 SLC29A2 UBA52 DHPS NEURL3 SLC25A45 CCNG2 RPL22L1 AHCYL1 TSC22D1 MTA3 KCNG3 CWF19L2 CKMT1B TRA2B SAXO1 RRAGA MAT2B
CKMT1A AKR1C2 CCDC6 SPTLC1 NACC1 SHC4 LRATD2 EXOSC9 SMAD3 ZNF738 TTC31 CNOT8 CCDC142 ELOVL2 ATP2A1 RASSF6 TENM2 GBP1 WDR12 CDK18 CARF CALCRL ANO2 DERL1 PXDNL
JADE1 METTL2B DFFA ANO3 PNKD MPND CRIPTO COX7A2L BRMS1L FOXN3 CILP TMC2 ARTN TSHZ1 NDUFAF3 DALRD3 PLEKHD1 GLIS1 TNNC2 BTRC ST8SIA4 MYOF EXPH5 PCNX4 RNF141
CCDC97 AIFM1 RTL8B CENPH RNF217 GCNT2 NRGN PTPRJ TMEM100 GTF2A1L C2CD4A MALRD1 TOR3A RGS4 CHRNA10 LRRC58 EHD4 CTHRC1 H4C4 SSBP1 ART5 SPTB WDR74 SCOC PLK3
ALDH3A1 SLC45A4 RPS24 FBLN1 THAP11 KCNK1 DCAF8 LRRC17 ZNF546 VEPH1 TRIM35 PTK2B LDHB TCIM MMP23B CHST4 GALK2 COPS2 SLC1A3 NHSL1 AMPD3 RGPD2 RGPD1 TBC1D31 MTHFR
CLCN6 MYPN FAXDC2 MTSS2 REST TNFRSF19 SVIL ZNF549 STX2 ELAVL4 ITPRIP CXXC5 HOXD9 AMOTL2 HJV DAPP1 DCLRE1C GZF1 LRRC23 ZNF385B SULT1C4 SRFBP1 LOXL2 SLC36A4 SRBD1
CFAP144 IFITM1 FLRT3 PPIL3 NIF3L1 RPL27 IL13RA1 CCDC80 OVOL2 FRK FAM234A AHCTF1 RDX MVK PDPN GFRA1 WDR77 ATP5PB CHD8 DSCC1 WWTR1 TCOF1 SH3RF2 RPS26 MAP3K13
TEDC1 ZNF195 TMEM63B MRPL14 LMNB1 FAM240C ELMO1 EPB41L3 NRL DCAF11 CLCN5 ING3 DEPTOR HOMER3 ZNF107 AFG2B GATM ANKRD24 MPZL2 ACTN1 MKLN1 SEC16B THSD4 CPZ GAL3ST1
CARM1 LRRC49 LARP6 CNOT12 HOXA6 MID2 RIMBP2 ZSWIM6 SCAF11 MRTFB SLC11A2 CRABP2 OTOS PANK2 LIMS2 CAND1 UBE2Z UBE2K CHRNA9 CISD1 MSL2 COL9A2 PRM3 ZBTB20 YTHDC1
PIAS2 KATNAL2 HEATR4 USF3 ZNF575 HES6 COPS4 CREB5 ARHGAP20 ADPRHL1 EPS15 TTI2 ZNF496 VASH2 ATOSA PHF12 NFYB PDE11A NAA30 ZNF77 DYRK2 LOC728392 SSC4D HOXD8 TRAF5
USP47 ALPK1 ATG14 UTS2B CCDC50 FBXO11 SLC16A6 SEMA4C CDA YKT6 TMEM182 SLC67A2 IGSF9 TBC1D1 COMMD10 ZC3H12C TMEM126A UNK LEF1 PHACTR4 RASGRP3 NFYC BMP5 TJP3 MMP26
SLC25A25 RAP2B ANKRD13B KCNC2 CREM TLCD4-RWDD3 TLCD4 FAIM2 UMAD1 SNIP1 TRIP12 FBXO36 RSPRY1 PSME3IP1 PRDM10 DEPDC1 PDLIM7 SPARC SBK2 NEDD9 ACSM3 TMEM37 PRRT1B ACIN1 TRAPPC9
GALNT5 LIN52 ALDH6A1 CPA4 COX6B1 ANKRD22 S100P PNPT1 RPL37 AGPAT4 LTBP4 LGALS14 GCAT MFAP4 IL1R1 DCN BMI1 EPHB3 ABCC9 CXCL12 NSUN3 DHFR2 GLB1L3 UCHL1 GPR39
TMCC3 BAIAP2L2 CRADD CHRNG RAB27A TMEM45A NPC1 KAZN SYT7 CXXC1 REEP3 GRAMD1B TNS2 RFXANK BORCS8 ZNF385D HIPK3 GPR176 CDH10 TTBK2 ZNF474 ARL8B BLCAP CYB561 WWOX
SLC7A13 BCL9L REL MRPL45 SNAI2 KMT5A IST1 RNF157 SMARCA1 LARP1 ZNF680 TRIM2 CTDSP2 CPA1 AGXT2 TM9SF4 THBS1 LRRC30 ARHGAP28 AKIRIN2 LSM5 AVL9 GPD2 SUPT3H CAPS2
GBP3 ADGRF1 B3GALT5 HOMEZ TRERF1 TBL1X NMT1 DCAKD ASAH1 FAM120B ALS2 AVPR1A LMBR1L COL6A3 TRPS1 NDUFS2 FHIP1A CCDC89 ADAMTS4 CLCN3 SZRD1 PMAIP1 LRRC20 CHD3 LRRC37A
FZD2 ZNF263 ELSPBP1 SLC7A11 LTV1 CD1D HOXC4 FBRS TMEM185A ATP2C1 SLC14A1 ANKRD1 CAST SP4 ZNF641 MARCHF6 IRAK1BP1 C20orf141 TIMM10 LRRC37A2 ACP3 TMPRSS4 RAB5B EPHX1 LAMA3
TASP1 GLT8D2 PHKG2 GALE FIBIN TMEM160 OTUD5 RHPN1 SLC25A13 FOXP1 SPON2 ZBTB3 HOXB4 ERCC1 C10orf71 SYNE4 MTARC1 SYNPR DDR1 NPAS4 TRAF3IP2 MTMR8 KDSR ADGRL2 IL19
TANK ANAPC5 ING4 ABHD2 TRIB1 CDKL1 BCAS3 METTL25B ISG20L2 FIGN VPS37D TXLNB GPR180 RRM1 PTTG2 RCN1 INTS9 HMBOX1 MAPKAPK3 CISH SIDT2 P3H4 FKBP10 PAFAH2 DNAH12
ZCCHC8 SCNM1 LYSMD1 FNBP4 SLITRK6 PBK CCDC177 PKIG EIF4A2 ZNF750 ZDHHC3 EXOSC7 RBM47 CCN4 FANCF SRSF4 SPATA9 RHOBTB3 TTC1 RHNO1 FOXM1 CDK7 TMPRSS3 SMIM34 LY6G5C
TLE3 ZNF140 SERINC4 IDH3B HYPK HIP1R MGST1 COL2A1 NMT2 DGKB TMEM184A SVOPL PPP6R1 MYOG EIF2D CITED2 RBM7 C11orf71 ARRDC4 SNX15 SULF1 RPS29 IGFBP5 SLC51A RIOX2
FMN1 FADS1 TUBA4B TUBA4A GRAMD1C FH SYNJ2BP-COX16 SYNJ2BP MARVELD1 FRMPD2 VPS50 HEPACAM2 SPACA9 AK8 MAP3K7 OR51T1 CMTM7 NDUFB3 HYCC2 SLC26A7 ARHGEF35 TTC39B HLA-A KDM5C OPRM1
TTC21B SNAP23 MDK LDB3 IL17RB CHDH PSAT1 ZNF423 BDKRB2 PTN PMS2 AIMP2 CHN1 LCMT1 CES5A KATNB1 KRT19 RAB19 CLTA SPSB4 ESR2 DENND3 CSDC2 SDE2 DHX37
SEMA4B ZNF706 PALD1 ZNHIT1 PLOD3 FGF23 ECRG4 MED18 SPSB3 VAX2 H4C15 H4C14 KLF7 KLF12 ZNF286A SLC22A23 PCCA TSPAN10 NPLOC4 KAZALD1 KRT75 MTHFD1 MTRFR TIMMDC1 MYADM
SKAP2 PPP1R9B NFE2L2 CTXND2 SDK2 DEDD TM9SF3 IFI6 UACA HOXB3 PCNP WASHC3 ERAP1 DTHD1 TMSB15B PPIP5K2 KCNMA1 GIN1 DTNA CCDC30 NINJ2 IQSEC2 TDRKH ZBED2 ZNF106
RHOD RBBP8NL ZNF670 TMEM14B TMBIM6 ATXN3 RAVER2 LMOD1 GAB1 POLR2H ESRRG PARD3B ZNF121 MGAT5 S100A2 CLDN9 SLC2A4 ANKRD28 RAB11A SMOC1 JOSD1 CYSTM1 SACK1A CYTH2 RPL19
SLC1A4 SEC22B PTK2 HP1BP3 OR52K2 SH3TC2 PTPN3 SSBP2 STRN3 ARHGEF5 AP4S1 CTF1 EYA1 HDGFL2 GC HOXA11 TCF4 LRP2BP ANKRD37 AMPD1 SLC66A3 KANSL3 GTF2H4 C1orf54 ARHGAP10
MYL12B ZNF469 ZNF365 RAPGEF5 PCSK9 FSD2 FGF8 TLN2 METTL24 RBM25 TOB1 TAB3 SH3BP4 RHBDD3 EWSR1 E2F6 BEX5 SPPL2A RARA TLR4 TSPAN31 FBXL17 TMEM245 PRCC WFIKKN1
CASP4 DDX18 CSNK1A1 PAAF1 GABARAP COA4 DPP9 TSG101 DDI1 PNO1 PLCXD2 SBK1 PWWP2A ST6GALNAC6 CYP4A11 ECE1 PAK1IP1 C6orf52 ATP5MC2 SGK3 RIMKLB RTN4 PYGM PTOV1 GAS7
NAB1 DSE CUL2 PPP3CA GHR RAD54B GBX1 FSBP VILL RIMS2 MKX BTN2A2 SNRPE SLC44A5 INTS4 POLR3B MS4A8 GIPC3 PIBF1 DIS3 RIPOR2 TRIM28 RFX5 TRAF6 RAG1
NAALADL2 MMP14 REV3L NES COLEC11 PDGFRA IL10 SLC1A5 SUFU ACTR1A PLD5 ATXN7 PAXBP1 DEPDC7 RRP9 PARP3 CCDC174 TMEM109 HMGB1 SKP1 CLIP1 NOAZFP GNPTAB TPBG TNMD
LOC102723899 CLEC10A PRKCSH DHRS3 ODAD3 PAMR1 KLHL32 EEF1G PDXK CREB3L2 SLC7A8 TMEM209 YARS1 SYTL3 S100PBP SLFN5 PYDC5 NRIP2 IFI16 HNF4G IDI1 INPP5B ZNF184 H2BC18 PARP14
CCL26 MAP3K9 L3MBTL3 ETHE1 FABP12 MPPE1 C22orf31 ESYT1 PANK1 CHAC2 DRC2 GRIPAP1 NAIF1 DNAH2 GBA1 C3orf80 SYNE1 PRRT3 PALM2AKAP2 KIF3B BCO1 MIIP CYP27A1 SF3B6 FAM228B
